Visual field constriction
Homo sapiens, DisGeNET, all sources

UMLS: C0235095
Class: Finding

Score 0.1 to 0.3 (57):
ABCA4, AIRE, ARL3, BBS2, CHM, CNGA1, CRX, TIMM8A, HK1, IDH3B, IMPDH1, MT-ATP6, OAT, PDE6G, PEX1, PEX6, PEX10, PEX12, PEX13, PEX14, PEX19, PEX2, PEX5, RBP3, PRPH2,
RGR, ROM1, RP9, RP1, RP2, SH3BP2, TULP1, USH2A, CLRN1, ALMS1, PEX3, PEX11B, LRAT, PEX16, PRPF8, AIPL1, PRPF31, SOST, PEX26, SPATA7, KIZ, ZNF408, ARL6, FAM161A, TMEM126A,
CACNA2D4, HGSNAT, CFAP418, POC1B, CYP4V2, EYS, CERKL
